# sequence-specific double-stranded DNA binding (GO:1990837)

Organism: Caenorhabditis elegans
Source: WormEnrichr library GO Molecular Function AutoRIF Predicted zscore
Set type: genes predicted for the term from their co-expression with genes already linked to it

Genes (200):
aat-3, aex-3, afd-1, agr-1, ajm-1, alg-1, apa-2, apl-1, arrd-4, asd-2, atf-2, atf-6, atgp-1, attf-4, B0198.3, B0250.12, bam-2, bed-2, bug-1, C02B10.3, C05A9.2, C05E11.3, C06B8.7, C16H3.3, C17H11.6,
C33D9.5, C35E7.4, cam-1, cbp-1, cdh-3, cdh-9, ced-11, ceh-20, ceh-27, ceh-6, chd-3, chd-7, chts-1, clc-6, coh-1, col-76, crb-1, cst-1, cwn-1, cwn-2, daf-19, daf-3, ddr-1, ddr-2, dep-1,
dex-1, dgn-1, din-1, dip-2, dlg-1, dpy-21, dpy-22, dsh-1, dys-1, ebax-1, efn-2, egl-30, egl-44, egl-46, eri-12, exc-7, F10G8.8, F11D5.1, F14B4.1, F20C5.6, F25F8.1, F26F12.3, F33G12.6, F38B6.6, F46H5.4,
F47G4.4, F52G3.1, F53B3.5, F54E4.3, F57A8.1, F57G12.1, faxc-1, flcn-1, fln-2, fmi-1, fmil-1, frm-2, frm-7, ftt-2, gei-4, gogo-1, gpb-1, grdn-1, hbl-1, hlb-1, hlh-30, hpk-1, hst-3.2, ifa-3, igcm-2,
igcm-3, inx-5, jac-1, jmjd-3.1, K01A2.3, K09F5.6, kal-1, kpc-1, ldb-1, let-526, lgl-1, lin-17, lin-59, lit-1, lrch-1, lron-11, mab-20, madd-2, magi-1, mec-8, mig-10, mig-15, mig-38, miz-1, myrf-2,
nab-1, ncam-1, ncx-3, nhr-25, nhr-44, nlr-1, nsy-1, nsy-4, osg-1, pag-3, pat-9, pha-4, plx-2, pros-1, ptp-1, ptp-3, ptrn-1, pxd-1, R03H10.2, rga-2, rho-1, rig-1, rsf-1, sax-3, scd-1,
sdn-1, set-19, shn-1, slo-1, sma-9, smp-1, somi-1, spc-1, sup-12, sup-26, sup-37, syd-1, syd-2, syd-9, syg-1, syg-2, T09B4.5, T19C4.1, T28D6.4, tag-278, ten-1, tlp-1, toca-1, toe-4, tsp-17,
ttx-1, ttyh-1, unc-115, unc-44, unc-5, unc-53, unc-6, unc-70, unc-73, unc-83, vab-15, vab-3, W03G11.4, W06H8.6, Y39G10AR.11, Y43F8C.3, Y64G10A.7, Y67D8C.9, Y75B8A.6, zag-1, zfh-2, zfp-1, zig-10, ZK287.1, zoo-1
